# mature T-cell and NK-cell lymphoma

Organism: Homo sapiens
Source: DISEASES (Jensen lab), knowledge channel; confidence from 1 to 5

A T-cell non-Hodgkin lymphoma that has material basis in mature T lymphocytes and natural killer cells.

Genes annotated directly (5):
- ACTB (actin beta): confidence 2, AmyCo
- ACTG1 (actin gamma 1): confidence 2, AmyCo
- KRT1 (keratin 1): confidence 3, AmyCo
- KRT14 (keratin 14): confidence 3, AmyCo
- KRT5 (keratin 5): confidence 3, AmyCo

Identifier: DOID:0050743
Synonyms: mature T-cell and natural killer cell lymphoma; NK-T cell lymphoma
Parent terms: is a T-cell non-Hodgkin lymphoma
Child terms with annotated genes: peripheral T-cell lymphoma (5)
